cyanamide hydratase activity
Canis lupus familiaris, Gene Ontology annotations

Catalysis of the reaction: urea = cyanamide + H2O.

Identifier: GO:0018820
Parent terms: is a hydro-lyase activity
Aspect: molecular function
Evidence codes: IEA electronic annotation

Genes annotated directly (2):
- CA1 (carbonic anhydrase 1): enables, IEA
- CA2 (carbonic anhydrase 2): enables, IEA
